Organism: Homo sapiens
Source: MSigDB 2026.2.Hs, GO biological process

Members (9):
- BMP4 (bone morphogenetic protein 4)
- GATA3 (GATA binding protein 3)
- GPC3 (glypican 3)
- LHX1 (LIM homeobox 1)
- OSR1 (odd-skipped related transcription factor 1)
- PAX2 (paired box 2)
- PKD1 (polycystin 1, transient receptor potential channel interacting)
- PKD2 (polycystin 2, transient receptor potential cation channel)
- WNT11 (Wnt family member 11)

Gene set: GOBP_NEPHRIC_DUCT_DEVELOPMENT
nephric duct development
Exact source: GO:0072176
